microRNA set: CEP170
Species: Homo sapiens
Database: miEAA, miRTarBase mature

microRNAs (36):
hsa-miR-301a-3p, hsa-miR-106a-5p, hsa-miR-519d-3p, hsa-miR-4775, hsa-miR-106b-5p, hsa-miR-301b-3p, hsa-miR-125b-5p, hsa-miR-20b-5p, hsa-miR-3926, hsa-miR-6768-3p, hsa-miR-34a-5p, hsa-miR-3666, hsa-miR-587, hsa-miR-4762-5p, hsa-miR-548t-5p, hsa-miR-4473, hsa-miR-17-5p, hsa-miR-633, hsa-miR-19a-3p, hsa-miR-6771-3p, hsa-miR-885-5p, hsa-miR-526b-3p, hsa-miR-4753-5p, hsa-miR-454-3p, hsa-miR-4671-3p,
hsa-miR-130b-3p, hsa-miR-93-5p, hsa-miR-3646, hsa-miR-548az-5p, hsa-miR-4295, hsa-miR-33a-3p, hsa-miR-3662, hsa-miR-19b-3p, hsa-miR-20a-5p, hsa-miR-4803, hsa-miR-130a-3p
